Organism: Homo sapiens
Source: miEAA, GO Annotations indirect mature

microRNAs (1):
- hsa-miR-26b-5p

microRNA set: regulation of locomotion involved in locomotory behavior (GO:0090325)
